Organism: Homo sapiens
Source: Enrichr library Rummagene signatures
Set type: gene sets mined from supplementary tables of open-access papers
Resource: https://rummagene.com/

Labelled up (127):
PKM, SYNGR2, PLAGL2, NOP56, IFRD2, RAN, DCUN1D5, NIFK, NOP58, CKS2, MRTO4, NXT1, LTA, NDFIP1, KLF10, BCL2L11, GPATCH4, ATP1B3, SLC7A1, FKBP4, PPA1, GPR183, NUCLEOLIN, NKG7, JUNB,
AIMP2, ENO1, INSIG1, POLR1C, LDHA, TNFRSF18, FOXP1, EIF1AX, MFSD2A, JARID2, ABCE1, GABPB1, PHF6, FDX1, CYCS, SRSF2, ECE1, BZW2, GRPEL1, TNFRSF4, CD44, PHLDA2, TPRG1, EBNA1BP2, ETF1,
IRF4, SRM, MYADM, CD109, HILPDA, ICOS, STAT5A, DCTPP1, PPIF, NOP16, TBX21, CCT2, UFM1, HSPD1, SLC43A3, C1QBP, H3-5, PGAM1, MRPL4, HNRNPAB, NFATC1, IL2RB, SERBP1, GTPBP4, TOMM40,
HMGCS1, ITK, ADGRE2, IFNGR2, PGAM4, PFKP, OTUD4, PTP4A3, SMS, SPAG9, CISD3, SRSF7, EIF1AY, H3-3A, MRPL36, ICAM1, SNX9, AGO2, SIAH2, SLC27A2, MRPS12, IL12RB2, ANXA1, TNIP2, SLC1A5,
ARFGAP3, RIOK1, FRMD4B, LYAR, TNFAIP3, EIF5, CD83, VSIR, VASP, GADD45G, USP12, DUSP5, BZW1, AMD1, ODC1, HIF1A, RANBP1, DDX5, SBDS, MTHFD2, RHOG, ADGRE5, LMNA, ID2, SLC3A2,
MAT2A, ZNF593

Gene set: PMC9343810-Table 1.xls-Gene up-CD4 C4 C9
Study: PMC9343810
